lansoprazole pharmacodynamics pathway
Rattus norvegicus, Rat Genome Database Pathway Ontology annotations

The pathway of lansoprazole-target interaction and of the biochemical or physiological responses to drug. Lansoprazole is a compound in the class of proton pump inhibitors pharmacologically related to omperazole, used in the treatment of acid-related disorders. Genetic variations can cause differences in the response of the organism to the drug.

Identifier: PW:0001965
Parent terms: is a lansoprazole drug pathway
Evidence codes: ISO sequence orthology

Genes annotated directly: ISO from SMPDB (11):
- Chrm3 (cholinergic receptor, muscarinic 3)
- Atp4a (ATPase H+/K+ transporting subunit alpha)
- Sstr4 (somatostatin receptor 4)
- Sst (somatostatin)
- Slc26a3 (solute carrier family 26 member 3)
- Atp4b (ATPase H+/K+ transporting subunit beta)
- Gast (gastrin)
- Cckbr (cholecystokinin B receptor)
- Clic2 (CLIC family member 2)
- Hrh2 (histamine receptor H 2)
- Ca1 (carbonic anhydrase 1)
